Organism: Homo sapiens
Source: miEAA, NPInter mature

microRNAs (35):
- hsa-miR-1237-3p
- hsa-miR-145-3p
- hsa-miR-149-3p
- hsa-miR-150-3p
- hsa-miR-199a-5p
- hsa-miR-199b-5p
- hsa-miR-219a-5p
- hsa-miR-22-3p
- hsa-miR-223-3p
- hsa-miR-299-3p
- hsa-miR-29a-3p
- hsa-miR-29b-2-5p
- hsa-miR-29c-3p
- hsa-miR-3064-3p
- hsa-miR-31-5p
- hsa-miR-3129-5p
- hsa-miR-3135a
- hsa-miR-3175
- hsa-miR-3179
- hsa-miR-324-3p
- hsa-miR-339-5p
- hsa-miR-361-3p
- hsa-miR-409-5p
- hsa-miR-4267
- hsa-miR-502-5p
- hsa-miR-506-3p
- hsa-miR-513a-3p
- hsa-miR-5195-3p
- hsa-miR-571
- hsa-miR-582-3p
- hsa-miR-613
- hsa-miR-6504-3p
- hsa-miR-662
- hsa-miR-766-3p
- hsa-miR-874-3p

microRNA set: DCTN2
